Organism: Macaca mulatta
Source: Gene Ontology annotations
Aspect: molecular function
Evidence codes: IEA electronic annotation

Genes annotated directly: enables, IEA (25):
- APP (amyloid beta precursor protein)
- AXIN1 (axin 1)
- BACE1 (beta-secretase 1)
- CAB39 (calcium binding protein 39)
- CCDC102B (coiled-coil domain containing 102B)
- CDC25C (cell division cycle 25C)
- CDC6 (cell division cycle 6)
- CDKN1A (cyclin dependent kinase inhibitor 1A)
- DAZAP2 (DAZ associated protein 2)
- DNAJB2 (DnaJ heat shock protein family (Hsp40) member B2)
- FERMT2 (FERM domain containing kindlin 2)
- IRF5 (interferon regulatory factor 5)
- MAPK8 (mitogen-activated protein kinase 8)
- MAPRE1 (microtubule associated protein RP/EB family member 1)
- MAPRE3 (microtubule associated protein RP/EB family member 3)
- MAVS (mitochondrial antiviral signaling protein)
- MCRS1 (microspherule protein 1)
- NAIP (NLR family apoptosis inhibitory protein)
- RIPK1
- SLC12A1 (solute carrier family 12 member 1)
- SLC12A2 (solute carrier family 12 member 2)
- SLC12A3 (solute carrier family 12 member 3)
- STING1 (stimulator of interferon response cGAMP interactor 1)
- VHL (von Hippel-Lindau tumor suppressor)
- XIAP (X-linked inhibitor of apoptosis)

GO term: protein serine/threonine kinase binding
Binding to a protein serine/threonine kinase.
Identifier: GO:0120283
Parent terms: is a protein kinase binding
